# hsa-miR-365b-3p

Organism: Homo sapiens
Source: DIANA-TarBase v9

Targets supported by HITS-CLIP (1239):
AASDHPPT, AASS, ABCA1, ABCA2, ABCA3, ABCC2, ABCC5, ABCG2, ABHD13, ABI2, ABL2, ACADVL, ACHE, ACLY, ACO1, ACO2, ACOT4, ACOX1, ACSF3, ACSL3, ACSL6, ACTG1, ACTL6A, ACTRT3, ACVR1,
ACVR2B, ADA2, ADAM22, ADAMTS1, ADARB1, ADCY9, ADCYAP1R1, ADD1, ADGRF5, ADGRG1, ADGRL3, ADIPOR2, ADSS2, AFMID, AGK, AGL, AGO3, AGPAT1, AK5, AKAP1, AKAP12, AKAP5, AKAP6, AKIRIN2, AKT1S1,
ALAS1, ALDH5A1, ALG9, ALPK2, ALS2CL, ALX4, AMMECR1L, ANGPT2, ANGPTL2, ANK3, ANKAR, ANKFY1, ANKRD28, ANO4, ANO8, ANXA1, ANXA10, ANXA3, ANXA6, AP1AR, APBA2, APH1A, APH1B, AQR, ARHGAP10,
ARHGAP11A-SCG5, ARHGAP11B, ARHGAP12, ARHGAP18, ARHGAP19, ARHGAP19-SLIT1, ARHGAP20, ARHGAP35, ARHGDIA, ARHGEF12, ARID1A, ARID1B, ARL15, ARL6IP5, ARMCX3, ARMH3, ASAH1, ASCC3, ASPNAT, ATF7IP, ATG4C, ATG5, ATL3, ATM, ATP10A,
ATP11A, ATP13A1, ATP1A2, ATP2B4, ATP5F1A, ATP5MC1, ATP6V0B, ATP6V1A, ATP6V1H, ATP9A, ATPAF1, ATRN, ATXN1L, ATXN7L3, AUTS2, B4GALT3, BAG4, BAHCC1, BAP1, BAZ2A, BAZ2B, BBX, BCAN, BCAS3, BCL9,
BCLAF1, BCOR, BHLHE40, BICDL1, BIN1, BLTP1, BLZF1, BMP2K, BMS1, BORCS7, BPNT2, BPTF, BRPF3, BRWD3, BTAF1, BTBD3, BTF3L4, C15orf61, C21orf91, C22orf39, C8orf44-SGK3, CACNA2D1, CACNA2D2, CACNA2D3, CACTIN,
CACUL1, CAD, CADPS2, CAMK1, CAMTA1, CAND2, CAP1, CAP2, CARF, CASD1, CASKIN2, CATSPER3, CAV1, CBR1, CBX2, CBX5, CCAR1, CCDC186, CCDC47, CCND1, CCNT2, CCSER1, CCT3, CD44, CDC25A,
CDC6, CDH26, CDH7, CDK17, CDK5R1, CDON, CDYL, CELF1, CELSR2, CELSR3, CEMIP, CEP104, CEP20, CEP85, CHD5, CHD8, CHP1, CHST10, CHURC1-FNTB, CIPC, CKAP5, CLASP1, CLCC1, CLCN4, CLCN6,
CLEC16A, CLPB, CMC2, CNOT2, CNOT6L, CNOT9, CNTN1, COASY, COG7, COL1A2, COL2A1, COL4A1, COL4A4, COL5A3, COL6A3, COL7A1, COPA, COPS2, COQ7, CORO1A, CPEB3, CPNE1, CPNE5, CPOX, CPS1,
CRAMP1, CRKL, CS, CSDE1, CSK, CSNK1A1, CSNK1G1, CTBS, CTCF, CTDSPL, CTNND1, CTSO, CUBN, CUL7, CYB561, CYB561A3, CYBRD1, CYCS, CYLD, CYP24A1, DAAM2, DAB2, DACH1, DCTN5, DCTPP1,
DCUN1D1, DCUN1D5, DDX17, DDX41, DDX42, DEK, DENND11, DENND1B, DENND4B, DENND6A, DET1, DHRSX, DICER1, DIDO1, DIP2A, DIP2C, DIXDC1, DLAT, DLG3, DMTN, DMXL1, DNAAF9, DNAJB6, DNAJC10, DNAJC6,
DNM3, DOLK, DPH1, DPY19L3, DROSHA, DRP2, DSC2, DSEL, DSP, DST, DSTYK, DUSP3, DVL2, DYNC1H1, DYNC1I2, DYNC1LI1, DYNLL1, ECHDC1, EDC3, EDEM2, EEF1G, EEFSEC, EFEMP1, EFNA3, EFNA5,
EFNB2, EFS, EHF, EIF1B, EIF2AK3, EIF4E3, ELF4, ELK3, ELMOD1, EMC2, ENAH, ENPP5, ENSG00000173867, ENSG00000203546, ENSG00000255508, ENSG00000256646, ENSG00000258064, ENSG00000258529, ENSG00000259529, ENSG00000261732, ENSG00000268173, ENSG00000273217, ENSG00000273259, ENSG00000273398, ENSG00000281938,
ENSG00000283321, ENSG00000284431, ENSG00000284952, ENSG00000285253, ENSG00000285641, ENSG00000285779, ENSG00000286235, ENSG00000288564, ENSG00000288591, ENSG00000288699, ENSG00000288894, ENSG00000290149, ENTPD4, EP300, EPDR1, EPHA4, EPHB2, EPN1, EPRS1, EPS15, ERCC4, ERG28, ERICH3, ESRRA, ETS1,
ETV1, EXOC4, EYA3, F3, FAABTP, FAF1, FAM120AOS, FAM171B, FAM91A1, FANCI, FARP1, FAT1, FBH1, FBN2, FBXO33, FBXO34, FBXO44, FBXO45, FBXO8, FBXW11, FDFT1, FEM1B, FGD4, FGF1, FHOD3,
FKBP5, FLII, FLOT2, FLRT2, FMN2, FNTB, FOXK2, FOXP2, FRMD6, FRRS1L, FRY, FUBP1, FZD3, FZD5, G2E3, G3BP2, G6PC1, GABBR1, GABRB3, GALNT7, GATB, GCC2, GDA, GDAP2, GFM2,
GGNBP2, GID8, GIGYF1, GLCE, GMFB, GNAZ, GOLGA1, GOLGA4, GORAB, GOT2, GPATCH11, GPATCH8, GPC5, GPR155, GPR27, GPR37L1, GPR83, GPRC5C, GREB1, GREM1, GRIA1, GRIN2A, GRIN2B, GRM5, GRM8,
GRPEL2, GSAP, GSPT1, GSTM3, GTF2A1, GTF3C2, GUCY1B1, GXYLT1, H4C5, HACD2, HACD3, HAUS2, HDAC3, HDAC4, HDHD2, HEATR5A, HEATR5B, HECW2, HEG1, HELLS, HERC1, HERC2, HIF1AN, HINFP, HIPK1,
HLA-B, HMGCS1, HNRNPA1, HNRNPM, HNRNPR, HOMEZ, HS2ST1, HS3ST5, HSDL2, HSPE1-MOB4, HTATSF1, HTT, HYLS1, IFIT1, IFNLR1, IFRD2, IFT80, IGDCC4, IGF1R, IGFBP5, IGIP, IMMT, IMPA1, ING3, INO80D,
INPP4B, INTS7, IPO7, IQGAP1, IRAK1, ITGA2, ITPR1, JAK2, JMJD7, KARS1, KBTBD2, KCNC3, KCNIP4, KCNJ3, KCNMA1, KCNT2, KDM2A, KDM3A, KDM5B, KHNYN, KIAA0513, KIDINS220, KIF11, KIF1B, KIF21A,
KIF2A, KIF4B, KIF5B, KIF5C, KIFC1, KIN, KIRREL1, KLF12, KLHL12, KLHL20, KLHL22, KLHL24, KLHL25, KPNA4, KPNA6, KPNB1, KRR1, KSR2, KTN1, LACC1, LAMA2, LAMA3, LAMB2, LAMC1, LARP1,
LATS1, LCA5, LCLAT1, LDB3, LEPROTL1, LGALSL, LGMN, LIFR, LIN7C, LLPH, LMAN1, LMO7, LNPK, LNX1, LOC128125822, LONP2, LPAR5, LPCAT4, LPIN2, LPP, LRIF1, LRP1B, LRP2, LRP8, LRRC20,
LRRC42, LRRC7, LRRC8A, LRRK2, LRTM2, LSM14B, LTN1, LZTS3, MACF1, MAGED2, MAGI3, MAN1A1, MAP3K3, MAP3K7, MAP9, MAPK10, MAPK8, MAST4, MAT2B, MATR3, MAU2, MBTPS1, MCFD2, MCM3, MCM8,
MCTS1, MCTS2, MED13L, MEF2D, MEN1, MET, METAP2, MFSD2A, MFSD6, MGAT2, MGAT4A, MGAT5, MID2, MIEF2, MIER3, MINDY3, MKLN1, MLEC, MLLT10, MLLT6, MMP16, MMP2, MOAP1, MOBP, MON2,
MPDU1, MPDZ, MPPED2, MRPL39, MRPL50, MRPS31, MSH3, MSH6, MTBP, MTCH2, MTF1, MTG2, MTHFD1L, MTMR10, MTOR, MTREX, MXD1, MYCBP, MYCBP2, MYH10, MYH9, MYLK, MYO1F, MYO5A, MYO9A,
MYOM1, NAA30, NAA35, NAAA, NABP1, NALCN, NALF1, NAP1L2, NAV2, NBEAL1, NBEAL2, NCALD, NCAPG2, NCOA2, NCOA7, NCOR1, NDC1, NDRG2, NDUFAF3, NDUFAF6, NEB, NEK10, NEO1, NEXMIF, NFIX,
NFS1, NFX1, NFYB, NGDN, NIM1K, NIPA1, NIPA2, NKD1, NKX2-1, NMT2, NOA1, NOL4L, NOLC1, NONO, NOP58, NOTCH2, NPC1, NPTXR, NR2C2, NR3C1, NR3C2, NREP, NRP1, NRXN3, NSD2,
NSD3, NSUN4, NT5C3B, NT5DC1, NUAK1, NUCB1, NUP188, NUP205, NUP98, NWD2, OAT, OCRL, OGDH, OGFOD1, OGFRL1, ORMDL1, OSBPL10, OSGEPL1, OSGIN2, OVCA2, PACSIN3, PAQR3, PAQR7, PATL1, PAXBP1,
PBXIP1, PCBD2, PCCA, PCDH12, PCDHA1, PCDHA10, PCDHA11, PCDHA12, PCDHA13, PCDHA2, PCDHA3, PCDHA4, PCDHA5, PCDHA6, PCDHA7, PCDHA8, PCDHA9, PCDHAC1, PCDHAC2, PCDHB13, PCDHGA1, PCDHGA10, PCDHGA11, PCDHGA12, PCDHGA2,
PCDHGA3, PCDHGA4, PCDHGA5, PCDHGA6, PCDHGA7, PCDHGA8, PCDHGA9, PCDHGB1, PCDHGB2, PCDHGB3, PCDHGB4, PCDHGB5, PCDHGB6, PCDHGB7, PCDHGC3, PCDHGC4, PCDHGC5, PCF11, PCLO, PCSK1, PDCD11, PDCD4, PDE3A, PDPR, PEAK1,
PEG10, PELP1, PEPD, PEX5L, PFKL, PFKP, PGA5, PGAM2, PGD, PHC2, PHF12, PHF14, PHF20L1, PHKA2, PHKG1, PHLPP1, PI4KA, PIEZO1, PIGK, PIK3R2, PIM1, PIP5K1B, PITPNM2, PJA1, PKD2,
PLA2G12A, PLAA, PLCB4, PLCE1, PLCL1, PLCXD3, PLEC, PLPPR2, PLPPR4, PLRG1, PLXDC1, PLXNA4, PM20D2, PMAIP1, PNN, POLG, POLR3A, POP4, PPFIA1, PPIP5K2, PPM1A, PPM1D, PPP1R12B, PPP1R21, PPP1R3D,
PPP1R9A, PPP2R2A, PPP2R5A, PPP4R3A, PPP6R1, PPWD1, PRDM1, PRDM4, PRDX2, PRDX3, PRDX6, PREB, PREX1, PRICKLE1, PRICKLE2, PRIM2, PRKACB, PRKAG2, PRKCI, PRKRA, PRMT3, PRP4K, PRPF40A, PRR12, PRR14L,
PRRC2C, PRSS8, PSD3, PSIP1, PSMA2, PSMB9, PSMD1, PSMD2, PSMD5, PSPC1, PTBP2, PTCD2, PTCD3, PTDSS1, PTER, PTGFRN, PTP4A1, PTP4A2, PTPN3, PTPN6, PTPRK, PTPRM, PUM2, PURA, PWWP3B,
PXDN, PYGB, QTMAN, R3HDM1, RAB13, RAB22A, RAB27A, RAB34, RAB35, RAB3B, RAB3GAP2, RAB3IP, RAB6A, RAB6C, RABGAP1, RABGGTA, RABL2B, RABL6, RAD21, RAD23B, RAMP1, RANBP2, RANGAP1, RAP1GDS1, RAP2B,
RAPGEF4, RASAL2, RASD1, RBBP7, RBFOX2, RBM23, RBM26, RBM38, RBM48, RBPMS, RCN2, REPS2, REV3L, RFT1, RFX7, RGPD2, RGPD6, RGS9BP, RHBDF1, RHEBL1, RIPK1, RLIG1, RMI1, RNF113A, RNF145,
RNF185, RNF31, RNF44, RO60, ROBO1, RPL14, RPL39L, RPL8, RPRD1A, RPS10-NUDT3, RRP1, RSBN1, RSF1, RTL6, RUSF1, RUVBL1, RYR2, S100A14, SAE1, SAMD4B, SAMD8, SAR1A, SBNO1, SBNO2, SCG5,
SCN3B, SCN8A, SCYL2, SDC3, SDS, SDSL, SEC16A, SEC22A, SEC24D, SEC62, SEC63, SEL1L, SEMA4C, SEMA6D, SENP5, SEPHS1, SERAC1, SERPINA3, SERPINE2, SESTD1, SETD1A, SETD2, SETX, SF3B1, SF3B3,
SFPQ, SFT2D2, SGIP1, SGO2, SH3BGRL2, SH3BP5L, SHC1, SHLD2, SHROOM2, SHROOM3, SIAH3, SIDT1, SIK3, SIN3A, SINHCAF, SIPA1L1, SIPA1L2, SIRAL1, SKIC2, SLAIN1, SLC12A5, SLC16A6, SLC19A2, SLC1A1, SLC1A3,
SLC23A2, SLC25A11, SLC25A43, SLC25A5, SLC26A2, SLC2A3, SLC33A1, SLC35B4, SLC38A2, SLC39A1, SLC39A12, SLC39A6, SLC4A7, SLC61A1, SLC7A1, SLC8A2, SLCO1C1, SLCO5A1, SLF2, SLIT1, SLIT2, SLITRK2, SLITRK3, SLTM, SMARCA5,
SMC1A, SMC5, SMG1, SMG7, SMURF2, SNCB, SNRNP200, SNRNP25, SNTB2, SNTG1, SNX17, SNX2, SNX24, SOCS5, SOD1, SON, SORL1, SP3, SP4, SPECC1L, SPECC1L-ADORA2A, SPG11, SPIRE1, SPON1, SPPL2A,
SPRYD3, SPTAN1, SRCIN1, SRGAP1, SRPK1, SRSF1, SSBP3, SSR4, ST8SIA4, STAP2, STARD3NL, STAT3, STAT5B, STIM1, STK3, STK38, STK4, STMN2, STRN3, STT3B, STX12, STX6, STXBP5L, STXBP6, SUCO,
SUN1, SUPT5H, SUPT7L, SURF1, SUSD2, SUSD5, SYBU, SYCP2, SYN3, SYNE2, SYNM, SYNPO, SYNPO2, SYNRG, TAB3, TADA2A, TAGLN2, TANGO6, TAOK3, TAS2R30, TBC1D19, TBC1D2B, TBC1D30, TBC1D31, TBC1D9,
TBCD, TBCEL, TBL1XR1, TBL2, TBP, TCAIM, TCEAL1, TCF7L2, TCN2, TECPR1, TENM1, TFAP2C, TFAP4, TGFBR1, TGFBR3, THADA, THOC1, TICAM1, TIE1, TIGD2, TJP1, TLCD3A, TLCD5, TLL2, TMEFF2,
TMEM109, TMEM14C, TMEM150C, TMEM164, TMEM170A, TMEM245, TMEM41B, TMEM45A, TMEM87A, TMX2-CTNND1, TNFSF10, TNRC6B, TNS2, TOB2, TOP2A, TP63, TPBG, TPP2, TPT1, TRAK2, TRAP1, TRAPPC11, TRAPPC4, TRAPPC6A, TRHDE,
TRIM24, TRIM36, TRIM39-RPP21, TRIM59-IFT80, TRIP12, TRMT6, TRMT61A, TRNT1, TRRAP, TSNAX, TSPAN13, TSPAN5, TSPYL4, TTBK1, TTLL12, TTN, TUBGCP4, TULP4, TXNDC15, TYW1, UBA52, UBAP2L, UBE2W, UBE3A, UBR4,
UBR5, UBR7, UBXN7, UGP2, UHMK1, UNC13B, UNC13C, UROD, USO1, USP11, USP16, USP25, USP28, USP32, USP38, USP40, USP46, USP48, USP5, USP54, USP9Y, UTY, UVRAG, UXS1, VAMP5,
VBP1, VCAN, VCP, VCPIP1, VPS13A, VPS26A, VPS54, VSTM4, VWDE, WAPL, WASF1, WDFY3, WDR26, WDR46, WDR47, WDR6, WDR7, WNT5A, WRN, WTAP, WWC3, XBP1, XPC, XPO6, XPO7,
YIF1A, YIPF3, YLPM1, YTHDF2, YTHDF3, YWHAH, YWHAQ, YY1, ZBTB16, ZBTB18, ZBTB20, ZBTB38, ZCCHC12, ZDHHC17, ZDHHC20, ZDHHC21, ZEB2, ZFP82, ZFP91, ZFP91-CNTF, ZMYM3, ZMYND11, ZNF10, ZNF143, ZNF26,
ZNF280C, ZNF280D, ZNF292, ZNF385D, ZNF518B, ZNF664, ZNF704, ZNF721, ZNF770, ZNF780A, ZNF8, ZNF804B, ZNF830, ZRANB1

Targets supported by HITS-CLIP, PAR-CLIP (179):
RAPGEF6, FOXJ3, MSL2, EIF3A, FRS2, UBR3, RORA, PIAS1, MT-CYB, BIRC6, ZBTB41, ATP5PB, HIRA, KLF3, RNF168, UBP1, SYNJ1, RBM47, PANK3, FOXP1, SLC30A9, SKI, RAD1, ZNF148, PIK3R3,
STK38L, SIX4, TBK1, PCNP, MEX3A, CREBRF, BDNF, ARID2, SH3PXD2A, LMLN, NUDT3, SREBF2, LYSMD3, ZNF644, NBEA, BAG2, OXR1, KPNA1, ATRX, GON7, BRD10, BCLAF3, HSP90AB1, STK35, ADSL,
C5orf24, EIF2A, FOXN2, LRRC8B, PHAF1, CTTNBP2NL, LPCAT3, WDR11, KPNA5, BTG2, GAPVD1, DDX21, TMTC3, SLC2A13, ARHGAP11A, CYFIP2, NCOA3, JADE2, RMND5A, LARS1, CDKN1A, GBF1, USP37, LSM11, ARHGAP5,
LCOR, LSG1, PRKCB, BCL2, SLC25A40, HNRNPUL1, CPSF2, PPP2CB, SESN1, KIF3A, PALS1, NFAT5, LAMP2, SGK3, VANGL1, CUL5, TMOD3, YRDC, NAA50, EPC1, OAZ2, LMTK2, DHX36, MARK2, EMSY,
CLCN3, PNPT1, RIF1, H4C16, ADAR, KDM6A, G3BP1, DCP2, ZMPSTE24, SLC12A6, NIPBL, SERINC1, CHD9, THOC2, CCSER2, KMT2A, MSI2, PTPRJ, TM9SF3, SGTB, KANSL1, MARCHF6, RAPGEF2, CDK6, MYLIP,
PIKFYVE, ITGAV, LMBRD2, FOXK1, ZNF680, PAPOLA, RNF152, AKAP11, SLC30A7, BDP1, CCNG1, ARRDC3, ZKSCAN1, RAC1, UBE2Z, POLR2B, IP6K1, COQ9, ENTPD7, HYCC2, SCAF11, EDEM3, PSMC5, RIT1, SPATS2,
VPS36, ZMYM2, RDH11, AMFR, PLEKHA3, PTPRA, PRPF8, BTBD7, SLC43A3, MTA2, LRCH1, PGK1, PSME4, SLC4A8, USP33, KHDC4, CHD1, ZNF207, POLQ, USP1, TMPO, ZNF670, ARID5B, FNDC3B, KRAS,
SELENOF, UFL1, TMEM135, PAICS

Targets supported by HITS-CLIP, PAR-CLIP, qCLASH (21):
AGO2, ATP6V1G1, BRAF, DCDC2, E2F2, GOLM2, H4C3, HSPA8, NCKAP1, NR1D2, NUFIP2, NUP155, PTBP3, SYPL1, TRAM1, UGCG, USP22, USP34, WDR45B, XPO4, ZFP36

Targets supported by HITS-CLIP, qCLASH (41):
- ABHD10 (abhydrolase domain containing 10, depalmitoylase)
- ADAM10 (ADAM metallopeptidase domain 10)
- ADM (adrenomedullin)
- AHSA1 (activator of HSP90 ATPase activity 1)
- ALDH2 (aldehyde dehydrogenase 2 family member)
- AMOTL1 (angiomotin like 1)
- ANKRD17 (ankyrin repeat domain 17)
- ANKRD52 (ankyrin repeat domain 52)
- ARF6 (ARF GTPase 6)
- ARRB2 (arrestin beta 2)
- ATXN7L3B (ataxin 7 like 3B)
- CCT4 (chaperonin containing TCP1 subunit 4)
- CEP57 (centrosomal protein 57)
- CHCHD3 (coiled-coil-helix-coiled-coil-helix domain containing 3)
- CHD3 (chromodomain helicase DNA binding protein 3)
- CLSTN1 (calsyntenin 1)
- CSTF2T (cleavage stimulation factor subunit 2 tau variant)
- DEPTOR (DEP domain containing MTOR interacting protein)
- DHX15 (DEAH-box helicase 15)
- DOCK4 (dedicator of cytokinesis 4)
- EEF2 (eukaryotic translation elongation factor 2)
- EP400 (E1A binding protein p400)
- ETNK1 (ethanolamine kinase 1)
- FTSJ3 (FtsJ RNA 2'-O-methyltransferase 3)
- GDF11 (growth differentiation factor 11)
- GIT1 (GIT ArfGAP 1)
- GLS (glutaminase)
- KPNA3 (karyopherin subunit alpha 3)
- MAN1A2 (mannosidase alpha class 1A member 2)
- PALM2AKAP2 (PALM2 and AKAP2 fusion)
- POLDIP3 (DNA polymerase delta interacting protein 3)
- RASEF (RAS and EF-hand domain containing)
- RHEB (Ras homolog, mTORC1 binding)
- RICTOR (RPTOR independent companion of MTOR complex 2)
- RPS6 (ribosomal protein S6)
- SF3B2 (splicing factor 3b subunit 2)
- SGK1 (serum/glucocorticoid regulated kinase 1)
- SLITRK5 (SLIT and NTRK like family member 5)
- TNRC18 (trinucleotide repeat containing 18)
- TOP2B (DNA topoisomerase II beta)
- URB1 (URB1 ribosome biogenesis factor)

Targets supported by PAR-CLIP (265):
AAAS ABCA13 ABCA5 ABCC4 ACAT2 ACBD5 ACSL1 ACTB ADNP AEBP2 AHR AKAP10 AKIRIN1 AKNA AKT3 ALDH7A1 AP1G1 AP4E1 ARCN1 ATG2B ATP13A3 ATP6V1C1 AVL9 BRWD1 BTN3A1
CANX CARD6 CBFB CCDC102B CCDC42 CCDC91 CCND2 CCNL1 CD84 CDC42SE2 CDK2 CDK5RAP2 CDKN1B CDS2 CEBPZOS CFAP97 CHD7 CHLSN CHRD CLVS1 CNST COMMD5 CREBZF CRLF3 DCAF10
DCTN1 DCTN4 DCUN1D2 DENND2D DLD DLGAP5 DONSON DPP8 EFR3A EIF2AK2 EIF2B4 EIF2S1 EOMES EPHA6 EPHB3 EPM2AIP1 ETF1 FAM111A FAM76A FBXL4 FBXO25 FBXO46 FHIP1A FNDC3A FSD1L
FZD6 GCA GID4 GNA13 GOT1 GPSM2 GTF2H3 GUCY1A1 H2AX H2BC10 HECA HFE HIVEP2 HLA-DPA1 HOXC13 HYCC1 IER5 IFIH1 IGF2BP2 IKZF2 IKZF4 IL1RAP ILK INPP4A IRF4
IRF8 ITGA4 ITGAE JMJD1C KAT6A KCNN3 KCTD7 KLF13 KLHL15 KMT2D KMT2E LDHA LGALS8 LSM8 LY75 MACROD2 MACROH2A1 MAFK MAP3K13 MAPDA MAPK14 MCM4 MCOLN2 MCUR1 MDN1
MGAT1 MKNK2 MMD MRTFB MS4A1 MSANTD7 MT-CO1 MYH11 NDST2 NETO2 NF2 NFE2L2 NFIA NID1 NKIRAS2 NTRK2 NUBP1 NUF2 NUP58 OBI1 PAN3 PAPOLG PCNX1 PEX13 PEX19
PHACTR2 PHIP PIBF1 PICALM PIK3R4 POC1B-GALNT4 POFUT1 POLK POP1 PPARGC1B PPP1R8 PPTC7 PSME3 PTEN PTPN1 PXMP4 QTRT2 RAB2A RAB5A RAB5B RAD50 RAD54L2 RAP2A RBM11 RCOR1
REL REST RET RGS20 RIC1 RMP64 RNF138 RNF170 RPA2 RPP14 RPS29 RTF1 S1PR1 SCAMP1 SCD SCRN1 SEC24A SEPTIN8 SERTAD2 SH3PXD2B SLC16A9 SLC17A6 SLC25A32 SLC36A1 SLC71A1
SLC7A6OS SMAD2 SMARCC1 SMU1 SNRK SOX9 SPIN3 SPTY2D1 SRSF11 SSH2 SSTR2 ST6GAL1 TAGAP TAOK1 TCF19 TCP11L2 THOC5 TIAM2 TIGAR TLR3 TMCC3 TMED7 TMEM123 TMTC2 TMX4
TNFAIP1 TNFRSF10B TNPO2 TNRC6A TNRC6C TPGS2 TRAF5 U2AF2 UBB UBE2D3 UBL3 ULK2 VAMP3 VGLL4 VPS13C VPS26B WASHC5 WDR44 WDR82 WNK1 WSB2 XPNPEP3 YWHAZ ZCCHC2 ZDBF2
ZDHHC13 ZDHHC23 ZDHHC5 ZFAND5 ZFP36L1 ZNF24 ZNF253 ZNF326 ZNF343 ZNF527 ZNF623 ZNF652 ZNF708 ZNF714 ZZEF1

Targets supported by PAR-CLIP, qCLASH (10):
- EIF4B (eukaryotic translation initiation factor 4B)
- GTF3C1 (general transcription factor IIIC subunit 1)
- HECTD1 (HECT domain E3 ubiquitin protein ligase 1)
- LPGAT1 (lysophosphatidylglycerol acyltransferase 1)
- MINDY2 (MINDY lysine 48 deubiquitinase 2)
- PPP1R12A (protein phosphatase 1 regulatory subunit 12A)
- RHOBTB3 (Rho related BTB domain containing 3)
- TARS1 (threonyl-tRNA synthetase 1)
- YTHDF1 (YTH N6-methyladenosine RNA binding protein F1)
- ZNF619 (zinc finger protein 619)

Targets supported by qCLASH (89):
ABCC3 ACTR2 ADAMTS3 AGTPBP1 AKR1B1 ANKS1A ATP5F1B ATP5MC3 CAVIN1 CDK13 CLTC CXCL5 CYB5R1 DIAPH1 DPP3 EDEM1 ERH ETV6 FBXW4 FN1 FNIP1 FTL GAA GLO1 GPI
GTF2F1 H2AC8 H4C8 HIC1 HIPK2 HMGA2 HMGN2 HUNK IGFN1 IPO9 IRS2 JUN KRT80 LAPTM4B LIMD2 MALT1 MAP3K11 MOCS3 MPZL1 MT-ATP6 MTR NCR3LG1 NDUFB5 OGT PDAP1
PGAM1 PGGT1B PKP3 POLR1B PPT1 PRRC2A RAB11FIP2 RBAK RPL19 RPLP0 RTF2 SAMD11 SELENOS SET SF1 SLC20A1 SLC25A36 SLC35F5 SLK SPRED1 SSR2 TIMP2 TMEM106C TMEM167B TMEM256-PLSCR3
TMEM33 TMSB4X TPI1 TUBA1B TUBB4B UBE2H UBE2V2 USP31 VAT1L VPS18 WWC1 XRCC6 ZBED6 ZXDA
